# visual primordium (part 2 of 2)

Organism: Drosophila melanogaster
Source: Alliance of Genome Resources curated wild-type expression

Primordium that develops from the posterior procephalic region of the embryo and gives rise to visual structures of the larva and adult (Green et al., 1993; Chang et al., 2001). An optic placode forms from cells of the visual primordium when they become columnar in shape towards the end of stage 11 (Green et al., 1993; Chang et al., 2001). This placode invaginates during stages 12-13, forming a deep pouch of approximately 85 cells (Green et al., 1993). Its ventral lip segregates from the rest of the primordium and develops into the Bolwig organ (Green et al., 1993). The remainder of the placode, which will form the optic lobe, detaches from the surface of the embryo and attaches to the lateral brain, maintaining a tubular appearance until larval hatching (Green et al., 1993). Its anterior and posterior domains will become the larval inner and outer optic anlage, respectively (Chang et al., 2001). The cells that will become the eye disc are anterior and dorsal to the optic lobe placode cells (Chang et al., 2001). They move into the interior of the embryo during head involution, when they are pushed under the dorsal ridge (Huang et al., 2017).

Genes expressed here, continued:
- fzy: (embryonic stage 9, RNA in situ); (embryonic stage 10, RNA in situ)
- l(2)37Cb: (embryonic stage 12, RNA in situ); (embryonic stage 11, RNA in situ)
- run: (embryonic stage 10, RNA in situ); (embryonic stage 9, RNA in situ)
- lok: (embryonic stage 10, RNA in situ); (embryonic stage 9, RNA in situ)
- sala: (embryonic stage 10, RNA in situ); (embryonic stage 9, RNA in situ)
- Gbs-70E: (embryonic stage 9, RNA in situ); (embryonic stage 10, RNA in situ); 2 more
- Med: (embryonic stage 9, RNA in situ); (embryonic stage 10, RNA in situ)
- toc: (embryonic stage 9, RNA in situ); (embryonic stage 10, RNA in situ)
- TP53INP: (embryonic stage 10, RNA in situ); (embryonic stage 9, RNA in situ)
- Caf1-55: (embryonic stage 10, RNA in situ); (embryonic stage 9, RNA in situ)
- l(1)sc: (embryonic stage 9, RNA in situ); (embryonic stage 10, RNA in situ)
- chif (chiffon): (embryonic stage 10, RNA in situ); (embryonic stage 9, RNA in situ)
- nub: (embryonic stage 9, RNA in situ); (embryonic stage 10, RNA in situ)
- CalpA: (embryonic stage 9, RNA in situ); (embryonic stage 10, RNA in situ)
- N: (embryonic stage 17, transcript expression) PMID:3123218
- gt: (embryonic stage 10, RNA in situ); (embryonic stage 9, RNA in situ); 2 more
- tap: (embryonic stage 9, RNA in situ); (embryonic stage 10, RNA in situ)
- wnd: (embryonic stage 10, RNA in situ); (embryonic stage 9, RNA in situ)
- E(spl)m7-HLH: (embryonic stage 9, RNA in situ); (embryonic stage 10, RNA in situ); 2 more
- Dus2: (embryonic stage 9, RNA in situ); (embryonic stage 10, RNA in situ)
- erm (earmuff): (embryonic stage 9, RNA in situ); (embryonic stage 10, RNA in situ)
- Nopp140: (embryonic stage 9, RNA in situ); (embryonic stage 10, RNA in situ)
- Cpsf73: (embryonic stage 9, RNA in situ); (embryonic stage 10, RNA in situ)
- Su(var)3-7: (embryonic stage 9, RNA in situ); (embryonic stage 10, RNA in situ)
- CycE: (embryonic stage 10, RNA in situ); (embryonic stage 9, RNA in situ)
- L (Lobe): (embryonic stage 10, RNA in situ); (embryonic stage 9, RNA in situ)
- Hou: (embryonic stage 10, RNA in situ); (embryonic stage 9, RNA in situ)
- apt: (embryonic stage 9, RNA in situ); (embryonic stage 10, RNA in situ)
- CG43980: (embryonic stage 10, RNA in situ); (embryonic stage 9, RNA in situ)
- aurB (aurora B): (embryonic stage 9, RNA in situ); (embryonic stage 10, RNA in situ)
- BNIP3: (embryonic stage 9, RNA in situ); (embryonic stage 12, RNA in situ); 2 more
- Mcm5: (embryonic stage 10, RNA in situ); (embryonic stage 9, RNA in situ)
- Traf4 (TNF-receptor-associated factor 4): (embryonic stage 9, RNA in situ); (embryonic stage 10, RNA in situ)
- Sulf1: (embryonic stage 10, RNA in situ); (embryonic stage 9, RNA in situ)
- dpr20: (embryonic stage 10, RNA in situ); (embryonic stage 9, RNA in situ)
- Pdcd4: (embryonic stage 9, RNA in situ); (embryonic stage 10, RNA in situ)
- Lrt: (embryonic stage 9, RNA in situ); (embryonic stage 10, RNA in situ)
- nclb: (embryonic stage 9, RNA in situ); (embryonic stage 10, RNA in situ)
- insv: (embryonic stage 9, RNA in situ); (embryonic stage 10, RNA in situ)
- CG12420: (embryonic stage 11, RNA in situ); (embryonic stage 10, RNA in situ); 2 more
- tll: (embryonic stage 10, RNA in situ); (embryonic stage 9, RNA in situ); 3 more
- Tmem214: (embryonic stage 10, RNA in situ); (embryonic stage 9, RNA in situ)
- nuf: (embryonic stage 9, RNA in situ); (embryonic stage 10, RNA in situ)
- Thor: (embryonic stage 10, RNA in situ); (embryonic stage 9, RNA in situ)
- CG7182 (uncharacterized protein): (embryonic stage 10, RNA in situ); (embryonic stage 9, RNA in situ)
- Sirup: (embryonic stage 9, RNA in situ); (embryonic stage 10, RNA in situ)
- ctp: (embryonic stage 9, RNA in situ); (embryonic stage 10, RNA in situ)
- babos: (embryonic stage 10, RNA in situ); (embryonic stage 9, RNA in situ)
- Sirt4: (embryonic stage 10, RNA in situ); (embryonic stage 9, RNA in situ)
- Spc105R: (embryonic stage 12, RNA in situ); (embryonic stage 11, RNA in situ); 2 more
- CG1440: (embryonic stage 10, RNA in situ); (embryonic stage 9, RNA in situ)
- wdn: (embryonic stage 9, RNA in situ); (embryonic stage 10, RNA in situ)
- Cdk2: (embryonic stage 9, RNA in situ); (embryonic stage 10, RNA in situ)
- Nhe2 (Na[+]/H[+] hydrogen exchanger 2): (embryonic stage 10, RNA in situ); (embryonic stage 9, RNA in situ)
- Chrac-14: (embryonic stage 9, RNA in situ); (embryonic stage 10, RNA in situ)
- CG12581: (embryonic stage 9, RNA in situ); (embryonic stage 10, RNA in situ)
- egg: (embryonic stage 9, RNA in situ); (embryonic stage 10, RNA in situ)
- PCNA: (embryonic stage 10, RNA in situ); (embryonic stage 9, RNA in situ)
- pod1: (embryonic stage 9, RNA in situ); (embryonic stage 10, RNA in situ)
- cathD (cathepsin D): (embryonic stage 9, RNA in situ); (embryonic stage 10, RNA in situ)
- Gli: (embryonic stage 10, RNA in situ); (embryonic stage 9, RNA in situ)
- fj: (embryonic stage 9, RNA in situ); (embryonic stage 10, RNA in situ)
- Hpf1: (embryonic stage 9, RNA in situ); (embryonic stage 10, RNA in situ)
- S: (embryonic stage 9, RNA in situ); (embryonic stage 10, RNA in situ)
- jbug: (embryonic stage 9, RNA in situ); (embryonic stage 10, RNA in situ)
- mod(mdg4): (embryonic stage 10, RNA in situ); (embryonic stage 9, RNA in situ)
- XNP: (embryonic stage 9, RNA in situ); (embryonic stage 10, RNA in situ)
- CG10479: (embryonic stage 10, RNA in situ); (embryonic stage 9, RNA in situ)
- Mitf (mitf): (embryonic stage 10, RNA in situ); (embryonic stage 9, RNA in situ)
- RnrS: (embryonic stage 9, RNA in situ); (embryonic stage 10, RNA in situ)
- Ptpmeg: (embryonic stage 10, RNA in situ); (embryonic stage 9, RNA in situ)
- CG11791: (embryonic stage 10, RNA in situ); (embryonic stage 9, RNA in situ)
- hang (hangover): (embryonic stage 10, RNA in situ); (embryonic stage 9, RNA in situ)
- mira: (embryonic stage 9, RNA in situ); (embryonic stage 10, RNA in situ)
- Inx2: (embryonic stage 11, RNA in situ); (embryonic stage 9, RNA in situ); 2 more
- fra: (embryonic stage 9, RNA in situ); (embryonic stage 10, RNA in situ)
- ems: (embryonic stage 10, RNA in situ); (embryonic stage 9, RNA in situ)
- exd: (embryonic stage 9, RNA in situ); (embryonic stage 10, RNA in situ)
- CycB3: (embryonic stage 9, RNA in situ); (embryonic stage 10, RNA in situ)
- Acf (ATP-dependent chromatin assembly factor large subunit): (embryonic stage 10, RNA in situ); (embryonic stage 9, RNA in situ)
- edl (ETS-domain lacking): (embryonic stage 9, RNA in situ); (embryonic stage 10, RNA in situ)
- sn: (embryonic stage 10, RNA in situ); (embryonic stage 9, RNA in situ)
- esg: (embryonic stage 9, RNA in situ); (embryonic stage 10, RNA in situ); 2 more
- Cdc6: (embryonic stage 9, RNA in situ); (embryonic stage 10, RNA in situ)
- jigr1: (embryonic stage 9, RNA in situ); (embryonic stage 10, RNA in situ)
- Sf3b6: (embryonic stage 10, RNA in situ); (embryonic stage 9, RNA in situ)
- Pif1A: (embryonic stage 9, RNA in situ); (embryonic stage 10, RNA in situ)
- Diap1: (embryonic stage 10, RNA in situ); (embryonic stage 9, RNA in situ)
- CG8478 (uncharacterized protein): (embryonic stage 9, RNA in situ); (embryonic stage 10, RNA in situ)
- Esp: (embryonic stage 9, RNA in situ); (embryonic stage 10, RNA in situ)
- Nin: (embryonic stage 10, RNA in situ); (embryonic stage 9, RNA in situ)
- CycB: (embryonic stage 9, RNA in situ); (embryonic stage 10, RNA in situ)
- trbl: (embryonic stage 9, RNA in situ); (embryonic stage 10, RNA in situ)
- Awh: (embryonic stage 10, RNA in situ); (embryonic stage 9, RNA in situ)
- RhoGEF4: (embryonic stage 10, RNA in situ); (embryonic stage 9, RNA in situ)
- REPTOR: (embryonic stage 10, RNA in situ); (embryonic stage 9, RNA in situ)
- ktub: (embryonic stage 10, RNA in situ); (embryonic stage 9, RNA in situ)
- dve: (embryonic stage 10, RNA in situ); (embryonic stage 9, RNA in situ)
- E(spl)mgamma-HLH: (embryonic stage 10, RNA in situ); (embryonic stage 9, RNA in situ); 2 more
- CG4230: (embryonic stage 10, RNA in situ); (embryonic stage 9, RNA in situ)
- ZAP3: (embryonic stage 9, RNA in situ); (embryonic stage 10, RNA in situ)
- dlp: (embryonic stage 9, RNA in situ); (embryonic stage 10, RNA in situ)
- RhoGEF3: (embryonic stage 9, RNA in situ); (embryonic stage 10, RNA in situ)
- ref(2)P: (embryonic stage 10, RNA in situ); (embryonic stage 9, RNA in situ)
- SMC2: (embryonic stage 9, RNA in situ); (embryonic stage 10, RNA in situ)
- esn: (embryonic stage 10, RNA in situ); (embryonic stage 9, RNA in situ)
- cic: (embryonic stage 10, RNA in situ); (embryonic stage 9, RNA in situ)
- scra (scraps): (embryonic stage 10, RNA in situ); (embryonic stage 9, RNA in situ)
- pita: (embryonic stage 9, RNA in situ); (embryonic stage 10, RNA in situ)
- Ctr9: (embryonic stage 10, RNA in situ); (embryonic stage 9, RNA in situ)
- so: (embryonic stage 6, RNA in situ) PMID:10751176; (embryonic stage 10, in situ reporter) PMID:17785526
- comm2: (embryonic stage 10, RNA in situ); (embryonic stage 9, RNA in situ)
- pxb: (embryonic stage 10, RNA in situ); (embryonic stage 9, RNA in situ)
- Mes2: (embryonic stage 9, RNA in situ); (embryonic stage 10, RNA in situ)
- grn: (embryonic stage 10, RNA in situ); (embryonic stage 9, RNA in situ)
- Adgf-A: (embryonic stage 9, RNA in situ); (embryonic stage 10, RNA in situ)
- ft: (embryonic stage 10, RNA in situ); (embryonic stage 9, RNA in situ)
- CG31365: (embryonic stage 10, RNA in situ); (embryonic stage 9, RNA in situ)
- Cyt-b5: (embryonic stage 9, RNA in situ); (embryonic stage 10, RNA in situ)
- SRPK: (embryonic stage 9, RNA in situ); (embryonic stage 10, RNA in situ)
- borr: (embryonic stage 9, RNA in situ); (embryonic stage 10, RNA in situ)
- CG3430 (uncharacterized protein): (embryonic stage 10, RNA in situ); (embryonic stage 9, RNA in situ)
- CG6693: (embryonic stage 10, RNA in situ); (embryonic stage 9, RNA in situ)
- skl (sickle): (embryonic stage 9, RNA in situ); (embryonic stage 10, RNA in situ)
- pav: (embryonic stage 9, RNA in situ); (embryonic stage 10, RNA in situ)
- rdx: (embryonic stage 10, RNA in situ); (embryonic stage 11, RNA in situ) PMID:20978080; 1 more
- CG3097: (embryonic stage 12, RNA in situ); (embryonic stage 9, RNA in situ); 2 more
- Toll-6: (embryonic stage 9, RNA in situ); (embryonic stage 10, RNA in situ)
- mars (mars): (embryonic stage 10, RNA in situ); (embryonic stage 9, RNA in situ)
- stau: (embryonic stage 10, RNA in situ); (embryonic stage 9, RNA in situ)
- Gnf1: (embryonic stage 9, RNA in situ); (embryonic stage 10, RNA in situ)
- CG12391: (embryonic stage 9, RNA in situ); (embryonic stage 10, RNA in situ)
- su(Hw): (embryonic stage 9, RNA in situ); (embryonic stage 10, RNA in situ)
- sna: (embryonic stage 9, RNA in situ); (embryonic stage 10, RNA in situ); 1 more
- CG17724: (embryonic stage 9, RNA in situ); (embryonic stage 10, RNA in situ)
- MESR3: (embryonic stage 10, RNA in situ); (embryonic stage 9, RNA in situ)
- La: (embryonic stage 9, RNA in situ); (embryonic stage 10, RNA in situ)
- mRpL45: (embryonic stage 10, RNA in situ); (embryonic stage 9, RNA in situ)
- tkv: (embryonic stage 9, RNA in situ); (embryonic stage 10, RNA in situ)
- D: (embryonic stage 10, RNA in situ); (embryonic stage 9, RNA in situ)
- sip2: (embryonic stage 9, RNA in situ); (embryonic stage 10, RNA in situ)
- CG5235: (embryonic stage 10, RNA in situ); (embryonic stage 9, RNA in situ)
- CG3847: (embryonic stage 10, RNA in situ); (embryonic stage 9, RNA in situ)
- Glos: (embryonic stage 10, RNA in situ); (embryonic stage 9, RNA in situ)
- CG17786: (embryonic stage 10, RNA in situ); (embryonic stage 9, RNA in situ)
- yellow-e3: (embryonic stage 9, RNA in situ); (embryonic stage 10, RNA in situ)
- ind: (embryonic stage 11, RNA in situ) PMID:11731450
- ASPP: (embryonic stage 9, RNA in situ); (embryonic stage 10, RNA in situ)
- Doc3 (Dorsocross3): (embryonic stage 9, RNA in situ); (embryonic stage 10, RNA in situ)
- Lrch: (embryonic stage 10, RNA in situ); (embryonic stage 9, RNA in situ)
- B-H2: (embryonic stage 10, RNA in situ); (embryonic stage 9, RNA in situ)
- CG42342: (embryonic stage 10, RNA in situ); (embryonic stage 9, RNA in situ)
- Hsp27: (embryonic stage 12, RNA in situ); (embryonic stage 11, RNA in situ)
- Toll-7 (Toll-7): (embryonic stage 10, RNA in situ); (embryonic stage 9, RNA in situ)
- Tre1: (embryonic stage 10, RNA in situ); (embryonic stage 9, RNA in situ)
- nerfin-1: (embryonic stage 10, RNA in situ); (embryonic stage 9, RNA in situ)
- porin: (embryonic stage 10, RNA in situ); (embryonic stage 9, RNA in situ)
- Delta: (embryonic stage 9, RNA in situ); (embryonic stage 10, RNA in situ)
- velo: (embryonic stage 9, RNA in situ); (embryonic stage 10, RNA in situ)
- RNaseX25: (embryonic stage 10, RNA in situ); (embryonic stage 9, RNA in situ)
- Ran: (embryonic stage 10, RNA in situ); (embryonic stage 9, RNA in situ)
- Prp40: (embryonic stage 10, RNA in situ); (embryonic stage 9, RNA in situ)
- bwa: (embryonic stage 10, RNA in situ); (embryonic stage 9, RNA in situ)
- hh: (embryonic stage 11, RNA in situ) PMID:20978080
- CG13894: (embryonic stage 9, RNA in situ); (embryonic stage 10, RNA in situ)
- nop5: (embryonic stage 10, RNA in situ); (embryonic stage 9, RNA in situ)
- NimC4: (embryonic stage 10, RNA in situ); (embryonic stage 9, RNA in situ)
- croc: (embryonic stage 10, RNA in situ); (embryonic stage 9, RNA in situ)
- Hacl: (embryonic stage 9, RNA in situ); (embryonic stage 10, RNA in situ)
- CG8001: (embryonic stage 10, RNA in situ); (embryonic stage 9, RNA in situ)
- siz: (embryonic stage 10, RNA in situ); (embryonic stage 9, RNA in situ)
- Vsx1: (embryonic stage 11, in situ reporter) PMID:36135799; (embryonic stage 12, in situ reporter) PMID:36135799
- Ocho: (embryonic stage 9, RNA in situ); (embryonic stage 10, RNA in situ)
- TfIIA-S: (embryonic stage 9, RNA in situ); (embryonic stage 10, RNA in situ)
- Art4: (embryonic stage 9, RNA in situ); (embryonic stage 10, RNA in situ)
- Shrm: (embryonic stage 12, RNA in situ); (embryonic stage 11, RNA in situ); 2 more
- brwl: (embryonic stage 9, RNA in situ); (embryonic stage 10, RNA in situ)
- dan: (embryonic stage 9, RNA in situ); (embryonic stage 10, RNA in situ)
- bnb: (embryonic stage 9, RNA in situ); (embryonic stage 10, RNA in situ)
- ncd: (embryonic stage 9, RNA in situ); (embryonic stage 10, RNA in situ)
- CG12708: (embryonic stage 9, RNA in situ); (embryonic stage 10, RNA in situ)
- Rbf: (embryonic stage 10, RNA in situ); (embryonic stage 9, RNA in situ)
- klu: (embryonic stage 10, RNA in situ); (embryonic stage 9, RNA in situ)
- CG11755 (uncharacterized protein): (embryonic stage 10, RNA in situ); (embryonic stage 9, RNA in situ)
- fd102C: (embryonic stage 9, RNA in situ); (embryonic stage 10, RNA in situ)
- chinmo: (embryonic stage 10, RNA in situ); (embryonic stage 9, RNA in situ)
- brat: (embryonic stage 9, RNA in situ); (embryonic stage 10, RNA in situ)
- RhoU: (embryonic stage 9, RNA in situ); (embryonic stage 12, RNA in situ); 2 more
- drongo: (embryonic stage 9, RNA in situ); (embryonic stage 10, RNA in situ)
- wg: (embryonic stage 10, RNA in situ); (embryonic stage 9, RNA in situ)
- Gdi: (embryonic stage 9, RNA in situ); (embryonic stage 10, RNA in situ)
- CenG1A: (embryonic stage 10, RNA in situ); (embryonic stage 9, RNA in situ)
- CG9514: (embryonic stage 9, RNA in situ); (embryonic stage 10, RNA in situ)
- MED17: (embryonic stage 10, RNA in situ); (embryonic stage 9, RNA in situ)
- REG (Proteasome regulator gamma): (embryonic stage 10, RNA in situ); (embryonic stage 9, RNA in situ)
- Brd7-9: (embryonic stage 10, RNA in situ); (embryonic stage 9, RNA in situ)
- CG3732: (embryonic stage 10, RNA in situ); (embryonic stage 9, RNA in situ)
- vls: (embryonic stage 10, RNA in situ); (embryonic stage 9, RNA in situ)
- ATPsynG: (embryonic stage 10, RNA in situ); (embryonic stage 9, RNA in situ)
- fkh: (embryonic stage 9, RNA in situ); (embryonic stage 10, RNA in situ)
- Zn72D: (embryonic stage 10, RNA in situ); (embryonic stage 9, RNA in situ)
- Pop2: (embryonic stage 10, RNA in situ); (embryonic stage 9, RNA in situ)
- DAAM: (embryonic stage 9, RNA in situ); (embryonic stage 10, RNA in situ)
- E(spl)m3-HLH: (embryonic stage 10, RNA in situ); (embryonic stage 11, RNA in situ); 2 more
- HGTX: (embryonic stage 9, RNA in situ); (embryonic stage 10, RNA in situ)
- Tsp: (embryonic stage 9, RNA in situ); (embryonic stage 10, RNA in situ)
- chk: (embryonic stage 10, RNA in situ); (embryonic stage 9, RNA in situ)
- CG1622: (embryonic stage 9, RNA in situ); (embryonic stage 10, RNA in situ)
- MAGE: (embryonic stage 10, RNA in situ); (embryonic stage 9, RNA in situ)
- dpp: (embryonic stage 9, RNA in situ) PMID:11731450; (embryonic stage 8, RNA in situ) PMID:11731450
- Atu: (embryonic stage 10, RNA in situ); (embryonic stage 9, RNA in situ)
- mld: (embryonic stage 10, RNA in situ); (embryonic stage 9, RNA in situ)
- mago: (embryonic stage 9, RNA in situ); (embryonic stage 10, RNA in situ)
- phyl: (embryonic stage 10, RNA in situ); (embryonic stage 12, RNA in situ); 2 more
- CG14937: (embryonic stage 9, RNA in situ); (embryonic stage 10, RNA in situ)
- rngo: (embryonic stage 10, RNA in situ); (embryonic stage 9, RNA in situ)

Identifier: FBbt:00001059
Parent terms: is a developing embryonic structure; is a primordium; is a anterior ectoderm derivative; part of early extended germ band embryo
